nerve growth factor binding
Danio rerio, Gene Ontology annotations

Binding to nerve growth factor (NGF).

Identifier: GO:0048406
Synonyms: beta-nerve growth factor binding; NGF binding
Parent terms: is a neurotrophin binding
Aspect: molecular function
Evidence codes: IBA biological aspect of ancestor

Genes annotated directly (2):
- ngfra (nerve growth factor receptor a (TNFR superfamily, member 16)): enables, IBA
- nradd (neurotrophin receptor associated death domain): enables, IBA
